microRNA set: GO0015031 protein transport
Species: Rattus norvegicus
Database: miEAA, miRWalk GO mature

microRNAs (2):
- rno-miR-133a-3p
- rno-miR-29b-3p
